Structure: migratory slow muscle precursor cell
Species: Danio rerio
Database: Alliance of Genome Resources curated wild-type expression
Description: Cells that initially are located adjacent to the spinal cord and notochord that migrate from their initial medial position radially through the myotome to the lateral surface of the somites.
Identifier: ZFA:0001373
Synonyms: migratory slow muscle precursor cells
Parent terms: is a anatomical entity; is a cell; part of somite
Aspect: zebrafish anatomy

Genes expressed here (10):
- tpma (alpha-tropomyosin): (Segmentation:14-19 somites, RNA in situ) PMID:8306883
- en1a (engrailed homeobox 1a): (Segmentation:20-25 somites, RNA in situ) PMID:18284698
- smyhc1 (slow myosin heavy chain 1): (Segmentation:10-13 somites, RNA in situ) PMID:23133395
- alcama (activated leukocyte cell adhesion molecule a): (Pharyngula:Prim-5, RNA in situ) PMID:16750657; (Segmentation:20-25 somites, RNA in situ) PMID:16750657
- desmb (desmin b): (Segmentation:1-4 somites, RNA in situ) PMID:33820917
- prdm1a (PR domain containing 1a, with ZNF domain): (Segmentation:20-25 somites, RNA in situ) PMID:18284698
- ryr3 (ryanodine receptor 3): (Segmentation:1-4 somites, RNA in situ) PMID:16249237
- ccdc80l1 (coiled-coil domain containing 80 like 1): (Pharyngula:Prim-25, RNA in situ) PMID:22384085; (Hatching:Long-pec, RNA in situ) PMID:22384085
- myod1 (myogenic differentiation 1): (Segmentation:5-9 somites, RNA in situ) PMID:24849601
- desma (desmin a): (Segmentation:1-4 somites, RNA in situ) PMID:33820917
